beta-2 adrenergic receptor binding
Rattus norvegicus, Gene Ontology annotations

Binding to a beta-2 adrenergic receptor.

Identifier: GO:0031698
Parent terms: is a adrenergic receptor binding
Aspect: molecular function
Evidence codes: IBA biological aspect of ancestor; IPI physical interaction; ISO sequence orthology

Genes annotated directly (10):
- Gnas (GNAS complex locus): enables, IPI with Adrb2 PMID:19942860
- Prkar2a (protein kinase cAMP-dependent type II regulatory subunit alpha): enables, IPI with UniProtKB:P10608 (occurs in prefrontal cortex) PMID:20395454
- Pde4d (phosphodiesterase 4D): enables, IPI with UniProtKB:P18762 (occurs in cardiac muscle cell) PMID:19801680
- Ppp2ca (protein phosphatase 2 catalytic subunit alpha): enables, IPI with UniProtKB:P10608 (occurs in prefrontal cortex) PMID:20395454
- Dlg4 (discs large MAGUK scaffold protein 4): enables, IPI with UniProtKB:P10608 (occurs in prefrontal cortex) PMID:20395454
- Nedd4 (NEDD4 E3 ubiquitin protein ligase): enables, ISO
- Nherf1 (NHERF family PDZ scaffold protein 1): enables, ISO
- Akap5 (A-kinase anchoring protein 5): enables, IPI with UniProtKB:P10608 (occurs in prefrontal cortex) PMID:20395454; IBA
- Bdkrb2 (bradykinin receptor B2): enables, IPI with Adrb2 PMID:20150590
- Gria1 (glutamate ionotropic receptor AMPA type subunit 1): enables, IPI with Adrb2 PMID:19942860; IPI with UniProtKB:P10608 (occurs in prefrontal cortex) PMID:20395454
